vasculitis
Drosophila melanogaster, Alliance of Genome Resources disease annotations

A vascular disease that is characterized by inflammation of the blood vessels.

Identifier: DOID:865
Synonyms: Angiitides; Angiitis; Vasculitides
Parent terms: is a vascular disease
Child terms with annotated genes: Cogan syndrome (5); thromboangiitis obliterans (2); Behcet's disease (40); Kawasaki disease (8); central nervous system vasculitis (13); Arteritis (20); Systemic Vasculitis (10); hypersensitivity vasculitis (22)
Evidence codes: IEA electronic annotation

Associated genes (23):
- cd (cardinal): implicated via orthology, IEA based on MPO (Hsa)
- CG10211 (uncharacterized protein): implicated via orthology, IEA based on MPO (Hsa)
- cysu (Curly Su): implicated via orthology, IEA based on MPO (Hsa)
- IKKepsilon (I-kappaB kinase epsilon): implicated via orthology, IEA based on TBK1 (Hsa)
- nec (necrotic): implicated via orthology, IEA based on SERPINA3 (Hsa)
- Nos (Nitric oxide synthase): implicated via orthology, IEA based on NOS3 (Hsa)
- Pxt (Peroxinectin-like): implicated via orthology, IEA based on MPO (Hsa)
- Spn27A (Serpin 27A): implicated via orthology, IEA based on SERPINA3 (Hsa)
- Spn28B (Serpin 28B): implicated via orthology, IEA based on SERPINA3 (Hsa)
- Spn28Da (Serpin 28Da): implicated via orthology, IEA based on SERPINA3 (Hsa)
- Spn28Db (Serpin 28Db): implicated via orthology, IEA based on SERPINA3 (Hsa)
- Spn28Dc (Serpin 28Dc): implicated via orthology, IEA based on SERPINA3 (Hsa)
- Spn28F (Serpin 28F): implicated via orthology, IEA based on SERPINA3 (Hsa)
- Spn31A (Serpin 31A): implicated via orthology, IEA based on SERPINA3 (Hsa)
- Spn38F (Serpin 38F): implicated via orthology, IEA based on SERPINA3 (Hsa)
- Spn42Dd (Serpin 42Dd): implicated via orthology, IEA based on SERPINA3 (Hsa)
- Spn43Aa (Serpin 43Aa): implicated via orthology, IEA based on SERPINA3 (Hsa)
- Spn47C (Serpin 47C): implicated via orthology, IEA based on SERPINA3 (Hsa)
- Spn53F (Serpin 53F): implicated via orthology, IEA based on SERPINA3 (Hsa)
- Spn55B (Serpin 55B): implicated via orthology, IEA based on SERPINA3 (Hsa)
- Spn88Ea (Serpin 88Ea): implicated via orthology, IEA based on SERPINA3 (Hsa)
- Spn88Eb (Serpin 88Eb): implicated via orthology, IEA based on SERPINA3 (Hsa)
- Src42A (Src oncogene at 42A): implicated via orthology, IEA based on HCK (Hsa), LYN (Hsa)

Further genes annotated to more specific terms (72):
Acer, Adgf-A, Adgf-A2, Adgf-B, Adgf-C, Adgf-D, Adgf-E, Ance, Ance-2, Ance-3, Ance-4, Ance-5, bigmax, Cat, CatB, CG10226, CG17633, CG18417, CG2915, CG3108, CG32379, CG34355, CG4017, CG42264, CG4408,
CG8539, CG8560, CG8562, CG8563, Cht10, Cht7, Cht9, Delta, Dh44-R1, Dh44-R2, Dscam1, Dscam2, Dscam3, Dscam4, Dsp1, fw, Ho, Hr96, Hsc70-1, Idgf1, Idgf2, Idgf3, Idgf4, Idgf5, Idgf6,
ItgaPS4, key, knk, LBR, Mdr49, Mdr50, Mdr65, mfas, Mvl, Pvr, scb, Ser, Snmp1, Snmp2, Sod1, Sod3, spo, spok, Tehao, Timp, Tl, Toll-9
